Organism: Homo sapiens
Source: Enrichr library Rare Diseases GeneRIF ARCHS4 Predictions
Set type: genes associated with a disease
Resource: https://www.ncbi.nlm.nih.gov/gene/about-generif

Genes (200):
A1BG, A1CF, AADAC, ABCB11, ABCB4, ABCC6, ABCG5, ABCG8, ACOT12, ACOX2, ACSM2A, ACSM2B, ACSM5, ACY1, ADH1A, ADH1C, ADH4, ADH6, AFM, AGT, AGXT, AGXT2, AHSG, AKR1C4, ALB,
ALDH4A1, AMBP, ANG, ANGPTL3, APCS, APOA2, APOA5, APOC1, APOC2, APOC3, APOC4, APOC4-APOC2, APOF, APOH, ARG1, ASGR1, ASGR2, ASL, BAAT, BHMT, BHMT2, C2, C3, C3P1, C4A,
C4BPA, C5, C6, C8A, C8B, C8G, C9, CFB, CFH, CFHR1, CFHR2, CFHR3, CFHR4, CFHR5, CFI, CH507-152C13.3, CPB2, CPN1, CPN2, CYP27A1, CYP2A6, CYP2B6, CYP2C18, CYP2C8, CYP2C9,
CYP2D6, CYP2E1, CYP4A11, CYP4A22, CYP4F2, CYP8B1, DCXR, DIO1, DPYS, EHHADH, ENTPD5, F11, F12, F13B, F2, F5, F7, F9, FABP1, FETUB, FGA, FGB, FGG, FGL1, FMO3,
FMO5, FTCD, G6PC1, GBP7, GCKR, GJB1, GLYAT, GLYATL1, GLYCTK, GNMT, GPT, GYS2, HABP2, HAO1, HAO2, HGD, HGFAC, HMGCS2, HNF4A, HP, HPD, HPN, HPR, HPX, HRG,
HSD17B6, HYAL1, INHBC, ITIH1, ITIH2, ITIH3, ITIH4, KNG1, MASP2, MAT1A, MBL2, MLXIPL, MST1, MST1P2, MTND4P20, NR1H4, NR1I2, ORM1, ORM2, OTC, PCK2, PIPOX, PLA2G12B, PLG, PLGLB2,
PON1, POR, PROC, PRODH2, RBP4, REEP6, RGN, RP4-608O15.3, RP5-966M1.6, SAA4, SARDH, SDS, SEC16B, SELENOP, SEMA4G, SERPINA1, SERPINA10, SERPINA11, SERPINA4, SERPINA5, SERPINA7, SERPINC1, SERPIND1, SERPINF2, SHMT1,
SLC10A1, SLC22A1, SLC22A7, SLC25A47, SLC28A1, SLC2A2, SLC38A3, SLCO1B1, SMLR1, TAT, TDO2, TF, TFR2, TM4SF5, TMEM176A, TMPRSS6, TST, UGT1A4, UGT1A9, UGT2B10, UGT2B15, UGT2B4, UGT2B7, UROC1, VTN

Gene list: Galactosemia
